# Highly expressed in Mesenchymal stem cell derived umbilical cord

Organism: Mus musculus
Source: miEAA, Cellular miRNAome Highly expressed mature

microRNAs (11):
mmu-miR-100-5p mmu-miR-127-3p mmu-miR-21a-5p mmu-let-7f-5p mmu-miR-27a-3p mmu-miR-22-3p mmu-miR-92a-3p mmu-miR-143-3p mmu-miR-10a-5p mmu-miR-26a-5p mmu-let-7c-5p
